# PD216390

Organism: Homo sapiens
Source: Probes & Drugs

Targets (5):
- HDAC4 (histone deacetylase 4): biochemical pActivity 6.25; cellular pActivity 6.78
- VHL (von Hippel-Lindau tumor suppressor): cellular pActivity 7.32
- HDAC7 (histone deacetylase 7): biochemical pActivity 6.68
- HDAC9 (histone deacetylase 9): biochemical pActivity 6.47
- HDAC5 (histone deacetylase 5): biochemical pActivity 6.51
